bone maturation (GO:0070977)
Homo sapiens, miEAA, GO Annotations indirect mature

microRNAs (17):
- hsa-miR-24-3p
- hsa-miR-425-5p
- hsa-miR-5695
- hsa-miR-519e-5p
- hsa-miR-152-3p
- hsa-miR-4764-5p
- hsa-miR-26b-5p
- hsa-miR-8485
- hsa-miR-8064
- hsa-miR-6796-3p
- hsa-miR-205-3p
- hsa-miR-1226-3p
- hsa-miR-519d-5p
- hsa-miR-1256
- hsa-miR-99a-5p
- hsa-miR-515-5p
- hsa-miR-100-5p
